Organism: Homo sapiens
Source: GenCC gene-disease validity submissions

Genes (1):
- KCNJ11 (potassium inwardly rectifying channel subfamily J member 11): strong (autosomal dominant, Genomics England PanelApp); strong (autosomal dominant, Labcorp Genetics (formerly Invitae)) PMID:15583126 PMID:17021801; strong (autosomal dominant, PanelApp Australia) PMID:11395395 PMID:18250167

Disease: maturity-onset diabetes of the young type 13
Identifier: MONDO:0014589
